Organism: Homo sapiens
Source: miEAA, miRPathDB GO Biological process mature

microRNAs (1):
hsa-miR-200a-3p

microRNA set: protein localization to Golgi apparatus
